inherited dystonia
Homo sapiens, GenCC gene-disease validity submissions

Identifier: MONDO:0044807

Genes (3):
- ARFGEF3 (ARFGEF family member 3): strong (autosomal dominant, PanelApp Australia) PMID:33098801
- ATP5F1B (ATP synthase F1 subunit beta): moderate (autosomal dominant, PanelApp Australia) PMID:36239646 PMID:36860166
- CIZ1 (CDKN1A interacting zinc finger protein 1): limited (autosomal dominant, Ambry Genetics)
